Gene list: Synostotic Anterior Plagiocephaly
Species: Homo sapiens
Database: Harmonizome dataset DisGeNET Gene-Disease Associations
Link: https://www.disgenet.org/browser/0/1/0/C2931150
Set type: disease
Association: gene-disease associations curated from genetic association studies
Measurement: genetic association by data aggregation from genome-wide association and other genetic association studies

Genes (16):
ALX4, ZIC1, WDR35, TWIST1, FREM1, FGFR1, EZH2, TCF12, EFNB1, FGFR2, BMP2, BBS9, NELL1, SMAD6, IFT122, ERF
